growth in exponential phase: decreased rate (lysine)
Saccharomyces cerevisiae S288C, Saccharomyces Genome Database phenotype annotations

Parent terms: is a growth in exponential phase: decreased rate

Genes whose perturbation gives this phenotype (1):
- VSB1 (Vsb1p): null, classical genetics, longer lag phase and reduced growth rate in the presence of excessive lysine PMID:42114997
